Organism: Canis lupus familiaris
Source: Gene Ontology annotations
Aspect: biological process
Evidence codes: IEA electronic annotation

Genes annotated directly (1):
- PLPPR4 (phospholipid phosphatase related 4): involved in, IEA

Further genes annotated to more specific terms (9):
CD36, LOC102151424, RPS6KB1, SLC27A1, SLC27A2, SLC27A4, SLC27A5, SLC27A6, STRA6

GO term: lipid import into cell
The directed movement of a lipid from outside of a cell into a cell. This may occur via transport across the plasma membrane or via endocytosis.
Identifier: GO:0140354
Parent terms: is a lipid transport
Child terms with annotated genes: long-chain fatty acid import into cell (7); vitamin A import into cell (2)
